Structure: somite 2
Species: Danio rerio
Database: Alliance of Genome Resources curated wild-type expression
Description: Undifferentiated mesodermal component of early trunk segment 2 or metamere, derived from paraxial mesoderm; forms the myotome, sclerotome and perhaps dermatome.
Identifier: ZFA:0000728
Parent terms: is a somite
Aspect: zebrafish anatomy

Genes expressed here (17):
- cyp26a1 (cytochrome P450 family 26 subfamily A member 1): (Segmentation:10-13 somites, RNA in situ) PMID:16790478
- dao.2 (D-amino acid oxidase, tandem duplicate 2): (Pharyngula:Prim-15, RNA in situ)
- dlc (deltaC): (Segmentation:5-9 somites, RNA in situ) PMID:21761484
- fibinb (fin bud initiation factor b): (Segmentation:10-13 somites, RNA in situ) PMID:17196583
- foxc1a (forkhead box C1a): (Pharyngula:Prim-25, RNA in situ) PMID:25670796
- hoxb4a (homeobox B4a): (Segmentation:5-9 somites, RNA in situ) PMID:16860306
- hoxb5a (homeobox B5a): (Segmentation:10-13 somites, RNA in situ) PMID:13679919; (Segmentation:10-13 somites, RNA in situ) PMID:16457800
- hoxc8a (homeobox C8a): (Pharyngula:Prim-25, RNA in situ) PMID:17851529
- jag2b (jagged canonical Notch ligand 2b): (Segmentation:5-9 somites, RNA in situ) PMID:21761484
- myhz1.1 (myosin, heavy polypeptide 1.1, skeletal muscle): (Larval:Protruding-mouth, RNA in situ) PMID:24523292; (Hatching:Pec-fin, RNA in situ) PMID:24523292
- myhz1.2 (myosin, heavy polypeptide 1.2, skeletal muscle): (Larval:Protruding-mouth, RNA in situ) PMID:24523292; (Hatching:Pec-fin, RNA in situ) PMID:24523292
- myo1ea (myosin IEa): (Pharyngula:Prim-25, RNA in situ) PMID:18078791
- ptger2a (prostaglandin E receptor 2a (subtype EP2)): (Segmentation:10-13 somites, RNA in situ) PMID:34549801
- ripply1 (ripply transcriptional repressor 1): (Segmentation:10-13 somites, RNA in situ) PMID:25725067
- sox11a (SRY-box transcription factor 11a): (Segmentation:14-19 somites, RNA in situ) PMID:10741422
- st8sia3 (ST8 alpha-N-acetyl-neuraminide alpha-2,8-sialyltransferase 3): (Pharyngula:Prim-15, RNA in situ) PMID:18265011
- tbx6 (T-box transcription factor 6): (Segmentation:10-13 somites, RNA in situ) PMID:25725067
